Organism: Mus musculus
Source: Alliance of Genome Resources disease annotations
Evidence codes: IEA electronic annotation; TAS traceable author statement

Associated genes (1):
- Odad4 (outer dynein arm complex subunit 4): implicated, TAS (Odad4<em#Omra>) PMID:27486780 | implicated via orthology, IEA based on ODAD4 (Hsa)

Disease: primary ciliary dyskinesia 35
A primary ciliary dyskinesia that is characterized by autosomal recessive inheritance with absent outer dynein arms, immotile cilia, variable occurence of laterality defects and recurrent upper and lower respiratory infections and has material basis in homozygous mutation in the TTC25 gene on chromosome 17q21.
Identifier: DOID:0110620
Synonyms: CILD35; ODAD4-RELATED CONDITION; primary ciliary dyskinesia 35 with or without situs inversus
Parent terms: is a primary ciliary dyskinesia
